lamellipodium
Macaca mulatta, Gene Ontology annotations

A thin sheetlike process extended by the leading edge of a migrating cell or extending cell process; contains a dense meshwork of actin filaments.

Identifier: GO:0030027
Parent terms: is a plasma membrane bounded cell projection; part of cell leading edge
Child terms with annotated genes: lamellipodium membrane (21); leading edge of lamellipodium (3)
Aspect: cellular component
Evidence codes: IBA biological aspect of ancestor; IEA electronic annotation; ISS sequence or structural similarity

Genes annotated directly (8):
- EFHD2 (EF-hand domain family member D2): is active in, IEA
- ACTC1 (actin alpha cardiac muscle 1): located in, ISS (part of mesenchymal stem cell)
- ACTG2 (actin gamma 2, smooth muscle): located in, ISS (part of mesenchymal stem cell)
- DPYSL3 (dihydropyrimidinase like 3): located in, ISS
- ACTN1 (actinin alpha 1): located in, ISS
- AIF1 (allograft inflammatory factor 1): located in, IEA; ISS
- ACTA2 (actin alpha 2, smooth muscle): located in, ISS (part of mesenchymal stem cell)
- FER (FER tyrosine kinase): colocalizes with, IEA

Genes annotated directly: located in, IEA (111):
AMOTL1, GDPD2, CAPG, PIK3CA, TUBB3, RAB13, CTNNA3, RAPH1, LIMK1, TLR9, ITGB1, SCYL3, AVIL, APBB1IP, ACTR3B, SNX1, PLXND1, PODXL, SH3BP1, PPP6R1, SRGAP2, TSC1, RAPGEF3, P4HB, APC,
CDC42BPA, PKN2, FLOT1, PSTPIP1, ENAH, CORO6, STX2, PPP1R9B, APBB1, CLRN1, ACTR3, GSN, A0A1D5QGH4, CAPZB, KITLG, ACTB, EPHA2, MEFV, FAP, VASP, ILK, TESC, WASL, CIB1, INPPL1,
MYO10, MYO1G, EVL, PKD2, NRBP1, PTPRM, RDX, ARAP3, ABLIM1, DBNL, AJUBA, HAX1, CTNNB1, IGF2BP1, ROCK1, CTNNA1, STMN2, PLCE1, CERS5, ALS2, PTPN13, CASP8, FGD1, ABLIM3, PALLD,
DGKZ, ANGPTL3, RHOA, PLEKHH2, SWAP70, SHTN1, BRK1, RAC2, UNC5C, CDH1, NCKAP1, NEDD9, SNX2, MTSS2, RAB40B, SH3RF1, PEAR1, NF2, PDLIM4, IQGAP2, DAG1, PLCG1, PTK2B, CDK5, PIP5K1A,
ANKRD28, CCDC88A, SPATA13, CDC42BPB, PHACTR4, STX3, DPP4, RAC1, VAMP7, PARVA, ITSN1

Genes annotated directly: located in, IEA | is active in, IBA (9):
ABI1, ABI2, ARHGEF6, CORO1B, CORO1C, CTTN, ITGB1BP1, MYLK, PARVB

Genes annotated directly: is active in, IBA (8):
FSCN3 DBN1 LOC720791 F6PM91 PDPN LOC114672186 CARMIL3 LOC719690

Genes annotated directly: is active in, IBA | located in, IEA (17):
VIL1, WASF3, ABITRAM, AMOT, KPTN, FAM89B, ARHGAP31, CDH2, CARMIL2, FSCN1, WASF1, ABI3, UBE2D4, ARHGEF7, CORO1A, WASF2, CARMIL1

Further genes annotated to more specific terms (14):
ANTXR1, APC2, CD44, CSPG4, DUSP22, ITGAV, ITGB3, KCNA2, PDXP, PHPT1, PLEK2, RAP2A, SLC39A6, SYNE2
